GO term: 7-dehydrocholesterol reductase activity
Species: Caenorhabditis elegans
Database: Gene Ontology annotations
Description: Catalysis of the reaction: cholesterol + NADP+ = 7-dehydrocholesterol + H+ + NADPH.
Identifier: GO:0047598
Parent terms: is a oxidoreductase activity, acting on the CH-CH group of donors, NAD or NADP as acceptor
Aspect: molecular function
Evidence codes: IBA biological aspect of ancestor; IEA electronic annotation

Genes annotated directly (1):
- dhcr-7 (7-dehydrocholesterol reductase): enables, IEA; IBA
